# purine-containing compound catabolic process

Organism: Bos taurus
Source: Gene Ontology annotations
Aspect: biological process
Evidence codes: IEA electronic annotation

The chemical reactions and pathways resulting in the breakdown of a purine-containing compound, i.e. any compound that contains purine or a formal derivative thereof.

Genes annotated directly (1):
- UOX (urate oxidase): involved in, IEA

Further genes annotated to more specific terms (71):
- BPGM (bisphosphoglycerate mutase)
- ADA (adenosine deaminase)
- PARP14 (poly(ADP-ribose) polymerase family member 14)
- PGK1 (phosphoglycerate kinase 1)
- NUDT16 (nudix hydrolase 16)
- NME1 (non-metastatic cells 1, protein (NM23A) expressed in)
- ALDOA (aldolase, fructose-bisphosphate A)
- LOC790312 (purine nucleoside phosphorylase)
- DPYD (dihydropyrimidine dehydrogenase)
- SAMHD1 (SAM and HD domain containing deoxynucleoside triphosphate triphosphohydrolase 1)
- PDE9A (phosphodiesterase 9A)
- AMPD3 (adenosine monophosphate deaminase 3)
- GPI (glucose-6-phosphate isomerase)
- DNPH1 (2'-deoxynucleoside 5'-phosphate N-hydrolase 1)
- XDH (xanthine dehydrogenase)
- PKM (pyruvate kinase M1/2)
- ENO1 (enolase 1)
- NT5E (5'-nucleotidase ecto)
- HPRT1 (hypoxanthine phosphoribosyltransferase 1)
- GCK (glucokinase)
- PFKL (phosphofructokinase, liver type)
- NUDT12 (nudix hydrolase 12)
- PDE4A (phosphodiesterase 4A)
- SARM1 (sterile alpha and TIR motif containing 1)
- NUDT17 (nudix hydrolase 17)
- A0AAA9T4D8
- PGAM1 (phosphoglycerate mutase 1)
- UCP2 (uncoupling protein 2)
- PGAM2 (phosphoglycerate mutase 2)
- TPI1 (triosephosphate isomerase 1)
- LOC112447087 (bisphosphoglycerate mutase)
- HK1 (hexokinase 1)
- LOC132342133 (2'-deoxynucleoside 5'-phosphate N-hydrolase 1-like)
- ADPGK (ADP dependent glucokinase)
- HK3 (hexokinase 3)
- PKLR (pyruvate kinase L/R)
- ENPP4 (ectonucleotide pyrophosphatase/phosphodiesterase 4)
- PGK2 (phosphoglycerate kinase 2)
- GAPDH (glyceraldehyde-3-phosphate dehydrogenase)
- MMUT (methylmalonyl-CoA mutase)
- FITM2 (fat storage inducing transmembrane protein 2)
- GDA (guanine deaminase)
- ENO4 (enolase 4)
- NUDT19 (nudix hydrolase 19)
- VNN1 (vanin 1)
- PFKP (phosphofructokinase, platelet)
- NT5C1A (5'-nucleotidase, cytosolic IA)
- ENO3 (enolase 3)
- URAD (ureidoimidazoline (2-oxo-4-hydroxy-4-carboxy-5-) decarboxylase)
- ACAT1 (acetyl-CoA acetyltransferase 1)
- MAPDA (N6-Methyl-AMP deaminase)
- PDE5A (phosphodiesterase 5A)
- A0A3Q1MQJ9
- PFKM (phosphofructokinase, muscle)
- GAPDHS (glyceraldehyde-3-phosphate dehydrogenase, spermatogenic)
- NT5C2 (5'-nucleotidase, cytosolic II)
- ALDOC (aldolase, fructose-bisphosphate C)
- E1B959
- PFKFB2 (6-phosphofructo-2-kinase/fructose-2,6-biphosphatase 2)
- NUDT18 (nudix hydrolase 18)
- PDE4C (phosphodiesterase 4C)
- HINT1 (histidine triad nucleotide binding protein 1)
- ADA2 (adenosine deaminase 2)
- PNP (purine nucleoside phosphorylase)
- HK2 (hexokinase 2)
- PDE8A (phosphodiesterase 8A)
- HKDC1 (hexokinase domain containing 1)
- PDE2A (phosphodiesterase 2A)
- ALDOB (aldolase, fructose-bisphosphate B)
- ENO2 (enolase 2)
- PDE8B (phosphodiesterase 8B)

Identifier: GO:0072523
Synonyms: purine and derivative catabolic process; purine-containing compound breakdown; purine-containing compound catabolism; purine-containing compound degradation
Parent terms: is a catabolic process; is a purine-containing compound metabolic process
Child terms with annotated genes: purine nucleobase catabolic process (5); purine nucleoside catabolic process (8); purine nucleotide catabolic process (57); coenzyme A catabolic process (3); urate catabolic process (2); fatty-acyl-CoA catabolic process (4); acetyl-CoA catabolic process (3); succinyl-CoA catabolic process (2); malonyl-CoA catabolic process (2)
